Organism: Saccharomyces cerevisiae
Source: YeastEnrichr library GO Molecular Function 2018
Set type: genes annotated to a Gene Ontology molecular function

Genes (21):
- DOA4 (ubiquitin-specific protease DOA4)
- OTU1 (ubiquitin-specific protease OTU1)
- RFU1 (Rfu1p)
- RPN11 (proteasome regulatory particle lid subunit RPN11)
- UBP1 (ubiquitin-specific protease UBP1)
- UBP10 (ubiquitin-specific protease UBP10)
- UBP11 (ubiquitin-specific protease UBP11)
- UBP12 (putative ubiquitin-specific protease UBP12)
- UBP13 (ubiquitin-specific protease UBP13)
- UBP14 (ubiquitin-specific protease UBP14)
- UBP15 (ubiquitin-specific protease UBP15)
- UBP16 (putative ubiquitin-specific protease UBP16)
- UBP2 (ubiquitin-specific protease UBP2)
- UBP3 (mRNA-binding ubiquitin-specific protease UBP3)
- UBP5 (putative ubiquitin-specific protease UBP5)
- UBP6 (ubiquitin-specific protease UBP6)
- UBP7 (ubiquitin-specific protease UBP7)
- UBP8 (ubiquitin-specific protease UBP8)
- UBP9 (putative ubiquitin-specific protease UBP9)
- VMS1 (Vms1p)
- YUH1 (ubiquitin-specific protease YUH1)

Set: thiol-dependent ubiquitin-specific protease activity (GO:0004843)
